Organism: Drosophila melanogaster
Source: Alliance of Genome Resources curated wild-type expression
Further genes annotated only to more specific terms: 1276

Genes expressed here (6):
- Atpalpha (Na pump alpha subunit): (pharate adult stage P9, in situ reporter) PMID:11691629; (pharate adult stage P15, in situ reporter) PMID:11691629; 41 more
- betaTub60D (beta-Tubulin at 60D): (pupal stage P7, RNA in situ) PMID:2492243; (pupal stage P6, RNA in situ) PMID:2492243; 1 more
- Mhc (Myosin heavy chain): (wandering third instar larval stage, in situ reporter); (prepupal stage P2, in situ reporter); 41 more
- Rnp4F (RNA-binding protein 4F): (embryonic stage 14, RNA in situ) PMID:8983176; (embryonic stage 15, RNA in situ) PMID:8983176; 1 more
- rost (rolling stone): (embryonic stage, northern) PMID:9230076
- Tm1 (Tropomyosin 1): (larval stage, in situ reporter) PMID:8405674; (adult stage, in situ reporter) PMID:8405674; 1 more

Structure: muscle system
System of contractile somatic and visceral muscle fibers arranged in groups and layers (Miller, 1950).
Identifier: FBbt:00005069
Synonyms: muscular system
Parent terms: is a organ system
Child terms with annotated genes: larval muscle system (1150); adult muscle system (157); muscle cell (1070); muscle attachment site (53)
